Organism: Macaca mulatta
Source: Gene Ontology annotations
Aspect: molecular function
Evidence codes: IBA biological aspect of ancestor; IEA electronic annotation

Genes annotated directly (1):
- MTHFR: enables, IEA; IBA

GO term: methylenetetrahydrofolate reductase [NAD(P)H] activity
Catalysis of the reaction: (6S)-5-methyl-5,6,7,8-tetrahydrofolate + NAD(P)+ = (6R)-5,10-methylene-5,6,7,8-tetrahydrofolate + NAD(P)H + H+.
Identifier: GO:0004489
Synonyms: 5,10-methylenetetrahydrofolate reductase (FADH) activity; 5,10-methylenetetrahydrofolate reductase (FADH2) activity
Parent terms: is a oxidoreductase activity, acting on the CH-NH group of donors, NAD or NADP as acceptor
Child terms with annotated genes: methylenetetrahydrofolate reductase (NADPH) activity (1)
